L-2-hydroxyglutaric aciduria ORPHA:79314
Homo sapiens, Enrichr library Orphanet Augmented 2021

Set type: genes associated with a disease
Resource: http://www.orphadata.org/

Genes (101):
CYB5R5, ZBTB8A, HERC2P5, TMEM212, PTGR2, TMEM182, MEIOC, MCM8, EFCAB11, HERC2P8, KPNA5, ZBTB8B, PUS7L, LYRM7, MAB21L3, XKR9, ZNF713, PTCD2, REXO1L1P, PARD6B, TBC1D8B, RPAP2, MGAT4C, MMS22L, DBT,
MTPAP, ZRANB3, XPNPEP3, SPC25, KIAA1328, PCDHA4, TYW5, ACBD7, FAM241A, SHISA9, COA1, ZC3H11D, RNFT2, NUBPL, SCAI, MTO1, MIPOL1, XRCC2, L2HGDH, PDE12, CMSS1, HYKK, ADAMTSL3, ZNF774, GNRHR2,
TSEN2, ASB3, TUBGCP4, NAA25, FRK, SFXN2, ZNF891, MRPL42, INTU, ASTN2, MORC4, C4orf36, PGM5P2, GTPBP10, ZC3H8, FTO, CFAP54, WDR12, MMACHC, PDP2, ZNF519, METTL2B, ORC4, C17orf75, CCDC150,
NOPCHAP1, ORC6, HTN1, METTL8, TMEM192, PAAF1, RPP14, RBM28, MTRFR, WDPCP, GRAMD4P3, OLA1P3, ZNF714, EIF4E, FSIP2, DLEU1, NEDD4, RASEF, LCLAT1, CCDC122, OPHN1, BLOC1S6, SPINK9, AC008565, FBXO22,
ZC3H14
